# AC092594.1

Organism: Homo sapiens
Source: miEAA, NPInter mature

microRNAs (5):
hsa-miR-127-5p, hsa-miR-129-5p, hsa-miR-18a-3p, hsa-miR-18b-5p, hsa-miR-4735-5p
